glucocorticoid-remediable aldosteronism
Rattus norvegicus, Rat Genome Database disease ontology annotations

A primary hyperaldosteronism characterized by variably expressed and severe hypertension, hyperaldosteronism and abnormal adrenal steroid production which improve with exogenous glucocorticoid administration that has material basis in a chimeric gene formed of the CYP11B2 and CYP11B1 genes on chromosome 8q24.3.

Identifier: DOID:14080
Synonyms: ACTH-dependent hyperaldosteronism syndrome; aldosteronism sensitive to dexamethasone; familial hyperaldosteronism type I; FH I; glucocorticoid-suppressible hyperaldosteronism; GRA
Parent terms: is a primary hyperaldosteronism
Evidence codes: ISO sequence orthology

Genes annotated directly (3):
- Cyp11b2 (cytochrome P450, family 11, subfamily b, polypeptide 2): ISO from OMIM; ISO from ClinVar PMID:10487675; ISO from CTD PMID:1472060
- Hbb-bs (hemoglobin, beta adult s chain): ISO from ClinVar PMID:12402333
- Cyp11b3 (cytochrome P450, family 11, subfamily b, polypeptide 3): ISO from ClinVar PMID:10720073; ISO from CTD PMID:1472060
